TRAIL signaling pathway
Mus musculus, NCI-Nature Pathway Interaction Database, Enrichment Map gene sets

Note: members projected from human orthologs

Genes (21):
Casp8, Tradd, Pik3cb, Ripk1, Chuk, Tnfsf10, Smpd1, Fadd, Map2k4, Mapk1, Tnfrsf10b, Map3k1, Ikbkg, Cflar, Pik3r1, Ikbkb, Traf2, Pik3ca, Mapk3, Mapk8, Dap3
